# mitochondrial DNA depletion syndrome 12b

Organism: Mus musculus
Source: Alliance of Genome Resources disease annotations
Evidence codes: IEA electronic annotation

A mitochondrial DNA depletion syndrome that is characterized by childhood onset of slowly progressive hypertrophic cardiomyopathy and generalized skeletal myopathy resulting in exercise intolerance, muscle weakness, and atrophy, and has material basis in autosomal recessive inheritance of homozygous or compound heterozygous mutation in the the solute carrier family 25 member 4 on chromosome 4q35.

Associated genes (3):
- Slc25a31 (solute carrier family 25 (mitochondrial carrier; adenine nucleotide translocator), member 31): implicated via orthology, IEA based on PET9 (Sce)
- Slc25a4 (solute carrier family 25 (mitochondrial carrier, adenine nucleotide translocator), member 4): implicated via orthology, IEA based on PET9 (Sce), SLC25A4 (Hsa)
- Slc25a5 (solute carrier family 25 (mitochondrial carrier, adenine nucleotide translocator), member 5): implicated via orthology, IEA based on PET9 (Sce)

Identifier: DOID:0080335
Synonyms: autosomal recessive mitochondrial DNA depletion syndrome-12B; mitochondrial DNA depletion syndrome 12B (cardiomyopathic type) AR; mitochondrial DNA depletion syndrome 12B (cardiomyopathic type), autosomal recessive; MTDPS12B
Parent terms: is a cardiomyopathy; is a autosomal recessive disease; is a mitochondrial DNA depletion syndrome; is a mitochondrial myopathy
